Organism: Mus musculus
Source: miEAA, miRTarBase mature

microRNAs (4):
mmu-miR-181a-5p, mmu-miR-30e-5p, mmu-miR-340-5p, mmu-miR-362-5p

microRNA set: Plekha1
